maturation of LSU-rRNA from tricistronic rRNA transcript (SSU-rRNA, 5.8S rRNA, LSU-rRNA)
Nakaseomyces glabratus CBS 138, Gene Ontology annotations

Any process involved in the maturation of a precursor Large SubUnit (LSU) ribosomal RNA (rRNA) molecule into a mature LSU-rRNA molecule from the pre-rRNA molecule originally produced as a tricistronic rRNA transcript that contains the Small Subunit (SSU) rRNA, 5.8S rRNA, and Large Subunit (LSU) in that order from 5' to 3' along the primary transcript.

Identifier: GO:0000463
Parent terms: is a maturation of LSU-rRNA
Aspect: biological process
Evidence codes: IEA electronic annotation

Genes annotated directly (1):
- CAGL0G09130g: acts upstream of or within, IEA
